Gene list: XERODERMA PIGMENTOSUM
Species: Homo sapiens
Database: Enrichr library ClinVar 2025
Set type: genes associated with a disease
Resource: https://www.ncbi.nlm.nih.gov/clinvar/

Genes (11):
BIVM-ERCC5 DDB2 ERCC2 ERCC3 ERCC4 ERCC5 KLC3 POLH TMEM43 XPA XPC
